Organism: Homo sapiens
Source: Harmonizome dataset GeneSigDB Published Gene Signatures
Set type: PubMedID
Association: gene-PubMedID associations by PubMedID of publication reporting gene signature
Measurement: association by data aggregation

Genes (7):
RPS3A, RGS16, SERPINA9, PTPN2, GSS, SMAD4, CD9

Gene set: 14556665-Table1
Study: PMID:14556665
Link: http://genesigdb.org/genesigdb/signaturedetail.jsp?signatureId=14556665-Table1
